Phenotype: abnormal ictal brain wave pattern
Species: Mus musculus
Database: Mouse Genome Informatics, Mammalian Phenotype annotations of single-gene genotypes
Description: any anomaly in the standard pattern of rhythmic and rapid fluctuation of electrical potential between parts of the brain, often visualized on an electroencephalogram (EEG) in the time during epileptic seizure
Identifier: MP:0014625
Synonyms: abnormal ictal EEG pattern; abnormal ictal electroencephalogram
Parent terms: is a abnormal brain wave pattern

Genes whose perturbation gives this phenotype (4):
- Kcna2 (potassium voltage-gated channel, shaker-related subfamily, member 2): Kcna2<tm1Tem>/Kcna2<tm1Tem> PMID:17925011
- Kcna1 (potassium voltage-gated channel, shaker-related subfamily, member 1): Kcna1<tm1Tem>/Kcna1<tm1Tem> PMID:9581771
- S1pr2 (sphingosine-1-phosphate receptor 2): S1pr2<tm1Ajml>/S1pr2<tm1Ajml> PMID:11553273
- Lgi1 (leucine-rich repeat LGI family, member 1): Lgi1<tm1.1Ics>/Lgi1<tm1.1Ics> PMID:20659958
